Organism: Homo sapiens
Source: MSigDB 2026.2.Hs, GO biological process

Members (25):
- IFNB1 (interferon beta 1)
- IL27RA (interleukin 27 receptor subunit alpha)
- IL4 (interleukin 4)
- SOCS5 (suppressor of cytokine signaling 5)
- NOD2 (nucleotide binding oligomerization domain containing 2)
- CD74 (CD74 molecule)
- IFNL1 (interferon lambda 1)
- IFNA2 (interferon alpha 2)
- IL18 (interleukin 18)
- DENND1B (DENN domain containing 1B)
- ARG2 (arginase 2)
- TNFSF4 (TNF superfamily member 4)
- CD86 (CD86 molecule)
- RARA (retinoic acid receptor alpha)
- NLRP3 (NLR family pyrin domain containing 3)
- CD81 (CD81 molecule)
- XCL1 (X-C motif chemokine ligand 1)
- IL6 (interleukin 6)
- TBX21 (T-box transcription factor 21)
- ARG1 (arginase 1)
- ASCL2 (achaete-scute family bHLH transcription factor 2)
- CCR2 (C-C motif chemokine receptor 2)
- ANXA1 (annexin A1)
- RSAD2 (radical S-adenosyl methionine domain containing 2)
- PRKCZ (protein kinase C zeta)

Gene set: GOBP_REGULATION_OF_TYPE_2_IMMUNE_RESPONSE
regulation of type 2 immune response
Exact source: GO:0002828
